GO term: detoxification of cadmium ion
Species: Danio rerio
Database: Gene Ontology annotations
Description: Any process that reduces or removes the toxicity of cadmium ion. These may include transport of cadmium away from sensitive areas and to compartments or complexes whose purpose is sequestration of cadmium ion.
Identifier: GO:0071585
Parent terms: is a detoxification of inorganic compound; part of stress response to cadmium ion
Aspect: biological process
Evidence codes: IMP mutant phenotype

Genes annotated directly (1):
- abcc1 (ATP binding cassette subfamily C member 1 (ABCC1 blood group)): acts upstream of or within, IMP PMID:28282619
